prostaglandin transport
Mus musculus, Gene Ontology annotations

The directed movement of prostaglandins into, out of or within a cell, or between cells, by means of some agent such as a transporter or pore.

Identifier: GO:0015732
Parent terms: is a fatty acid transport; is a icosanoid transport
Child terms with annotated genes: prostaglandin secretion (4); sodium-independent prostaglandin transport (1)
Aspect: biological process
Evidence codes: IBA biological aspect of ancestor; IDA direct assay; IEA electronic annotation; ISO sequence orthology; ISS sequence or structural similarity

Genes annotated directly (8):
- Abcc2 (ATP-binding cassette, sub-family C member 2): involved in, ISO
- Slc22a6 (solute carrier family 22 (organic anion transporter), member 6): involved in, ISS; ISO; IEA
- Slco4a1 (solute carrier organic anion transporter family, member 4a1): involved in, IEA
- Slco1b2 (solute carrier organic anion transporter family, member 1b2): involved in, IEA
- Slco2a1 (solute carrier organic anion transporter family, member 2a1): acts upstream of or within, IDA PMID:10484490 | involved in, IBA
- Slc22a7 (solute carrier family 22 (organic anion transporter), member 7): involved in, IDA PMID:12065749; ISS; ISO
- Slco3a1 (solute carrier organic anion transporter family, member 3a1): involved in, IBA; ISO; IEA
- Slco2b1 (solute carrier organic anion transporter family, member 2b1): involved in, IEA

Genes annotated directly: involved in, ISS; IEA; ISO (4):
Abcc4, Slc22a1, Slc22a2, Slc22a8

Further genes annotated to more specific terms (4):
Lep Nos2 Ptgs2 Slc22a22
